microRNA set: phenylpyruvate tautomerase activity (GO:0050178)
Species: Homo sapiens
Database: miEAA, GO Annotations indirect mature

microRNAs (34):
hsa-miR-3159, hsa-miR-5699-5p, hsa-miR-4662a-5p, hsa-miR-28-5p, hsa-miR-576-3p, hsa-miR-3605-5p, hsa-miR-4501, hsa-miR-4707-3p, hsa-miR-1185-5p, hsa-miR-3139, hsa-miR-1-3p, hsa-miR-1911-3p, hsa-miR-149-5p, hsa-miR-4258, hsa-miR-708-5p, hsa-miR-4536-5p, hsa-miR-205-3p, hsa-miR-451a, hsa-miR-744-5p, hsa-miR-5197-3p, hsa-miR-513a-5p, hsa-miR-6793-3p, hsa-miR-1226-3p, hsa-miR-3679-5p, hsa-miR-5007-3p,
hsa-miR-146a-5p, hsa-miR-7108-3p, hsa-miR-320a-3p, hsa-miR-1228-5p, hsa-miR-1-5p, hsa-miR-3185, hsa-miR-92b-5p, hsa-miR-5681b, hsa-miR-769-5p
